Glomuvenous Malformations
Homo sapiens, Harmonizome dataset DisGeNET Gene-Disease Associations

Link: https://www.disgenet.org/browser/0/1/0/C1841984
Set type: disease
Association: gene-disease associations curated from genetic association studies
Measurement: genetic association by data aggregation from genome-wide association and other genetic association studies

Genes (13):
- TEK (TEK receptor tyrosine kinase)
- GLMN (glomulin)
- RBX1 (ring-box 1)
- DCTN3 (dynactin subunit 3)
- CHP1 (calcineurin like EF-hand protein 1)
- PRKN (parkin RBR E3 ubiquitin protein ligase)
- PCNA (proliferating cell nuclear antigen)
- SMTN (smoothelin)
- MUL1 (mitochondrial E3 ubiquitin protein ligase 1)
- CBLL2 (Cbl proto-oncogene like 2)
- FBXW7 (F-box and WD repeat domain containing 7)
- DYNC1H1 (dynein cytoplasmic 1 heavy chain 1)
- PHB2 (prohibitin 2)
